Relations of Homo sapiens MT-TI in curated interaction databases, through Pathway Commons

MT-TI interacts with TRMT10C (BioGRID) [PMID 23755257].